microRNA set: startle response (GO:0001964)
Species: Mus musculus
Database: miEAA, GO Annotations indirect mature

microRNAs (53):
- mmu-let-7b-5p
- mmu-miR-124-5p
- mmu-miR-126a-5p
- mmu-miR-132-3p
- mmu-miR-136-5p
- mmu-miR-149-5p
- mmu-miR-15a-5p
- mmu-miR-181a-5p
- mmu-miR-1953
- mmu-miR-19b-3p
- mmu-miR-203-5p
- mmu-miR-204-5p
- mmu-miR-208a-5p
- mmu-miR-211-5p
- mmu-miR-212-5p
- mmu-miR-216a-5p
- mmu-miR-216b-5p
- mmu-miR-22-3p
- mmu-miR-223-3p
- mmu-miR-24-3p
- mmu-miR-26a-5p
- mmu-miR-297a-5p
- mmu-miR-301b-3p
- mmu-miR-3065-5p
- mmu-miR-3076-5p
- mmu-miR-3095-5p
- mmu-miR-30e-5p
- mmu-miR-324-3p
- mmu-miR-329-3p
- mmu-miR-339-5p
- mmu-miR-343
- mmu-miR-3472
- mmu-miR-34b-5p
- mmu-miR-362-3p
- mmu-miR-362-5p
- mmu-miR-369-3p
- mmu-miR-374b-5p
- mmu-miR-466f-3p
- mmu-miR-466i-3p
- mmu-miR-467f
- mmu-miR-471-3p
- mmu-miR-488-3p
- mmu-miR-494-3p
- mmu-miR-669f-3p
- mmu-miR-669m-3p
- mmu-miR-697
- mmu-miR-709
- mmu-miR-743a-3p
- mmu-miR-743b-3p
- mmu-miR-758-3p
- mmu-miR-760-5p
- mmu-miR-7b-5p
- mmu-miR-9-5p
